# mast cell activation

Organism: Sus scrofa
Source: Gene Ontology annotations
Aspect: biological process
Evidence codes: IBA biological aspect of ancestor; IEA electronic annotation; ISS sequence or structural similarity

The change in morphology and behavior of a mast cell resulting from exposure to a cytokine, chemokine, soluble factor, or to (at least in mammals) an antigen which the mast cell has specifically bound via IgE bound to Fc-epsilonRI receptors.

Genes annotated directly (3):
- CHGA (chromogranin A): involved in, IEA; ISS
- LCP2 (lymphocyte cytosolic protein 2): involved in, IBA
- RHOH (ras homolog family member H): involved in, IEA

Further genes annotated to more specific terms (9):
- SLC18A2 (solute carrier family 18 member A2)
- CLNK (cytokine dependent hematopoietic cell linker)
- GPR15LG (G protein-coupled receptor 15 ligand)
- GNAQ (G protein subunit alpha q)
- RAB44 (RAB44, member RAS oncogene family)
- GRP (gastrin releasing peptide)
- KIT (KIT proto-oncogene, receptor tyrosine kinase)
- FCER1A (Fc epsilon receptor Ia)
- SCN11A (sodium voltage-gated channel alpha subunit 11)

Identifier: GO:0045576
Parent terms: is a myeloid leukocyte activation
Child terms with annotated genes: mast cell activation involved in immune response (10)
